Disease: Pituitary Hormone Deficiency, Combined, 1
Species: Homo sapiens
Database: DisGeNET, curated associations
UMLS: C2751608
Class: Disease or Syndrome

Associated genes (6):
- POU1F1 (POU class 1 homeobox 1): score 0.70; CTD, GENOMICS_ENGLAND, ORPHANET, UNIPROT; 14 papers
- HESX1 (HESX homeobox 1): score 0.40; ORPHANET; 1 papers
- GLI2 (GLI family zinc finger 2): score 0.30; ORPHANET; 1 papers
- OTX2 (orthodenticle homeobox 2): score 0.30; ORPHANET; 1 papers
- PROP1 (PROP paired-like homeobox 1): score 0.30; ORPHANET; 1 papers
- LHX4 (LIM homeobox 4): score 0.30; ORPHANET; 1 papers
